Organism: Homo sapiens
Source: Enrichr library PheWeb 2019
Set type: genes mapped to variants associated with a trait
Resource: http://pheweb.sph.umich.edu/

Genes (27):
AC016251.1, AJAP1, CD276, CNTLN, CRKL, ESRRG, GRIN2D, GUCY2C, H4C16, HDHD5, INSYN1, ITM2B, KSR2, LMO7DN, MROH9, NR2C2, NUS1, PI4KA, PIK3C3, PRR32, RFX3, RPTOR, SLC44A1, TBC1D22A, TRDMT1,
UNKL, VIM

Gene list: Acute bronchitis and bronchiolitis
